NCAM1
Homo sapiens, miEAA, miRTarBase mature

microRNAs (7):
- hsa-miR-122-5p
- hsa-miR-651-3p
- hsa-miR-200c-3p
- hsa-miR-30a-5p
- hsa-miR-3148
- hsa-miR-375-3p
- hsa-miR-210-3p
